Organism: Homo sapiens
Source: Gene Ontology annotations
Aspect: biological process
Evidence codes: IDA direct assay; IMP mutant phenotype

Genes annotated directly (2):
- SLAMF1 (signaling lymphocytic activation molecule family member 1): involved in, IDA PMID:16317102
- TNFAIP3 (TNF alpha induced protein 3): involved in, IMP PMID:12885753

GO term: negative regulation of CD40 signaling pathway
Any process that stops, prevents or reduces the frequency, rate or extent of signaling via the CD40 signaling pathway.
Identifier: GO:2000349
Synonyms: negative regulation of CD40 signalling pathway
Parent terms: is a negative regulation of signal transduction; is a regulation of CD40 signaling pathway
Regulates: negatively regulates CD40 signaling pathway
